aspartate family amino acid biosynthetic process
Candidozyma auris, Gene Ontology annotations

The chemical reactions and pathways resulting in the formation of L-aspartate or any of the amino acids synthesised from it (L-asparagine, L-lysine, L-methionine, L-threonine and L-isoleucine).

Identifier: GO:0009067
Synonyms: aspartate family amino acid anabolism; aspartate family amino acid biosynthesis; aspartate family amino acid formation; aspartate family amino acid synthesis
Parent terms: is a amino acid biosynthetic process; is a proteinogenic amino acid biosynthetic process
Child terms with annotated genes: L-lysine biosynthetic process (12); L-threonine biosynthetic process (1); L-methionine biosynthetic process (6); L-isoleucine biosynthetic process (5)
Aspect: biological process
Evidence codes: IEA electronic annotation

Genes annotated directly (1):
- B9J08_000055: acts upstream of or within, IEA

Further genes annotated to more specific terms (22):
- B9J08_000013
- B9J08_000015
- B9J08_000755
- B9J08_000820
- B9J08_001645
- B9J08_001756
- B9J08_002375
- B9J08_002453
- B9J08_002629
- B9J08_002708
- B9J08_003205
- B9J08_003271
- B9J08_003722
- B9J08_003742
- CJI97_000022
- CJI97_001665
- CJI97_002417
- CJI97_003178
- CJI97_003346
- CJI97_003721
- CJI97_003796
- MET6 (5-methyltetrahydropteroyltriglutamate-homocysteine S-methyltransferase)
